Atkin syndrome
Homo sapiens, Enrichr library Rare Diseases AutoRIF ARCHS4 Predictions

Set type: genes associated with a disease
Resource: https://amp.pharm.mssm.edu/geneshot/

Genes (200):
ABL1, ABTB2, ACIN1, ADD1, AFF4, AKT1, AMPD3, ANAPC2, ANKRD52, AP2B1, APLP2, APP, ARFGAP1, ARHGAP31, ARHGEF11, ARHGEF2, ATN1, ATP2A2, ATRN, ATXN2L, ATXN7L3, B4GALT5, BAG6, BCL3, CARM1,
CCAR2, CDC42BPB, CEMIP2, CHMP4B, CHST15, CIC, CMTR1, CNOT3, COL18A1, COL4A2, CPSF7, CTNNA1, CTNND1, DAPK3, DCTN1, DDB1, DDX17, DENND5A, DGCR2, DHX38, DNM2, DOT1L, DVL3, DYNC1H1, EHD1,
EIF4G1, ELL, EPB41L2, ERF, EXOC7, FAM168B, FBRS, FLII, FLNA, FNDC3B, FOSL2, FSCN1, FUBP3, GAK, GALNT2, GANAB, GBF1, GNB1, GPR107, GRAMD1A, GRINA, GTF2I, GTF3C1, GTPBP1, HDLBP,
HELZ2, HIRA, HNRNPUL1, HTT, HUWE1, IER3, IGF2R, INPPL1, ISY1-RAB43, KDM3B, KDM5C, KDM6B, KHNYN, LAMB1, LAMP1, LRP1, LSS, MACF1, MAN1B1, MAPKAPK2, MCM3AP, MED25, MGRN1, MINK1, MOGS,
MPRIP, MSN, MYH9, MYO1E, MYO9B, NCOR2, NDST1, NECTIN2, NEURL4, NFE2L1, NFKB2, NID1, NOMO1, NOP9, NOTCH2, NUCB1, NUMA1, OGFR, PACSIN2, PBX2, PFKFB3, PHRF1, PICALM, PIP5K1A, PLCG1,
PLEKHM2, PLXNB2, POFUT2, POLR2A, PPP1R9B, PPP6R2, PRKACA, PRPF8, PRRC2A, PRRC2B, PTGS2, PTPRS, RAB35, RNF145, RNF19B, RNF40, RPTOR, RRBP1, SAFB, SBF1, SBNO2, SCAF1, SDF4, SEC16A, SEC61A1,
SEPTIN9, SH3PXD2B, SLC12A4, SLC39A7, SLC4A11, SMG5, SOCS3, SOD2, SPSB1, SPTAN1, SPTBN1, SRC, SRCAP, SREBF2, SRRM2, STK40, SUPT6H, TAOK2, TICAM1, TJP2, TLN1, TM9SF4, TMEM63B, TNIP1, TPM4,
TRAF1, TRIM25, TRIP10, TRIP12, TRPC4AP, TRRAP, TTYH3, UBA1, UBR4, UPF1, USP19, VASP, VAV2, VCP, WDFY3, WDR1, WDTC1, WNK1, XAB2, ZC3H12A, ZC3H7B, ZDHHC5, ZNF592, ZNF710, ZSWIM8
